ZNF66 (zinc finger protein 66)
Homo sapiens, ChEA3 tissue library, ovary

Content: genes co-expressed with the factor in samples of this tissue

Co-expressed genes (300):
ASB3, TMEM45A, TBC1D8B, SAG, FAM241A, FRK, MTRFR, ZNF26, MORC4, ADAMTSL3, OPHN1, FSIP2, PCDHA4, HNRNPA1P54, SLC35E3, TOGARAM2, NOPCHAP1, KPNA5, FAM228B, NEDD4, GDPGP1, CLN5, MIPOL1, WDPCP, L2HGDH,
MPV17L, NDUFV3, CYB5R5, TMEM212, RPAP2, DPPA4, CYSLTR1, ADAM32, ATXN3, CCDC125, CACNA1A, ASTN2, ZC3H11D, ZNF101, ZBTB8A, SSTR2, HELB, MAB21L3, REXO1L1P, MORN3, SLC38A6, ALG14, ZNF37BP, TIGD1, BLOC1S6,
ATP10B, SULT1B1, NEGR1, ZSCAN30, ZNF397, CACNA1D, AP4S1, CCDC122, AC073065.3, ODF2L, ZNF670-ZNF695, EFCAB11, ABCC9, ZBTB25, STK33, CDKL5, BORCS8, LRRC69, FTO, FAM221A, KCNE4, AGO3, NME7, C4orf36, INTU,
ZPR1, KCNJ6, BTBD7P1, LRRC57, MYLK3, ORC4, ZNF382, GNRHR2, KLRD1, RP11-124L9.2, RP11-44M6.3, HTN1, CFAP92, NMNAT1, TSPAN10, RILPL2, TRIM72, CFAP69, GPM6A, HOOK3, SOD2, LDHAL6CP, ZNF766, PSG2, KIAA1328,
GSG1, NANOG, RP11-814E24.1, ZNF445, RP11-286N22.8, RPS6KA5, POU5F2, KCNB1, MDM4, CFAP251, GABPB2, TRMT9B, TSLIG3C, PLEKHA3, SLC24A4, HLA-DQA1, N4BP2L2, TARM1, RP11-10O17.1, MPLKIP, CCDC169, CFAP54, ABRAXAS1, RP11-307A17.2, RP11-111M22.2,
CYB5R4, SPP2, GABRP, PRR19, RP11-38O23.4, AKR1B15, INO80C, ZNF506, METTL2B, AC092933.4, PARP15, RP11-74M13.4, ZNF844, KCNK6, PEX26, TCTN1, NUPR1, GPALPP1, CCDC90B, APOBEC3G, TRIM22, NCALD, NECTIN4-AS1, ZNF829, PIPSL,
CCT6B, MROH7, YIPF4, TCAF2, PGBD4, TMEM182, ATP9B, LCLAT1, CHP2, EYS, PEAK1, RP11-437B10.1, ANKRD62, ZNF302, AL691477.1, USP33, IGHVII-30-43, CA5A, HLA-V, AC073333.1, SPINK9, RP11-484L7.2, CRIPTO, CTB-159G17.3, CYP3A5,
RASEF, ZNF519, RP5-1198O20.5, DDHD1, AC007347.1, TMEM192, ZNF891, ZNF268, ZKSCAN3, ZNF273, HINFP, IGHVII-20-3, ZNF726, SKINT1L, ZNF321P, CNR2, VSTM4, LRMDA, RP11-77H9.1, SEPTIN7P2, RP1-296G17.3, ADAMTS4, GRAMD4P3, CCDC144A, EPB41L4A,
BCL2L14, ALG11, LRRC19, NPM1P40, DMAC2L, SCAI, KLLN, MIR9-1HG, BTBD19, MLANA, ACTR3BP2, AL354828.2, SLC28A2, AC004824.1, AC004824.2, UGGT2, AC144838.2, GPR137C, SRD5A1, USP8, ZNF426, ZNF587, KLHL33, RPS6P20, ZNF100,
AL365202.1, CFLAR, RP11-15G8.1, SERTAD4BP, MTND6P14, PCDHB1, CTB-134H23.3, ZNF611, HTN3, CLN3, P2RX4, SEPTIN14, HEPACAM, SHISA9, TCEANC2, SLC9A4, TAS2R31, INPP5B, C12orf76, PABIR3, MSH5, PGM5P2, CFAP53P1, LYRM7, SLC1A6,
KIAA2012, HHLA1, CT476828.21, CT476828.5, SLC16A10, AC019109.1, ZNF785, SPATA6L, WHAMMP3, ATAD3C, LPAR4, AC009299.4, ABHD18, ARMC10, SLC4A1APP2, KCNJ2, AC073657.1, RP11-9J18.1, LSAMP, AC131263.1, RP11-226E21.4, FGF13, PRR3, KYNU, PCSK5,
DR1, ADGRD2, THAP6, AL356289.1, KIR3DX1, RP11-59E19.3, FER1L5, GSTO2, HYCC2, NUBPL, SPTLC3, TCF23, ZNF708, PLA2G4C, ZNF813, TESPA1, SFT2D2, POU2AF1, MLLT3, AC008565.1, ZNF396, YAF2, C3orf62, ZNF585B, SGK3
